GO term: 1-phosphatidylinositol binding
Species: Schizosaccharomyces pombe
Database: Gene Ontology annotations
Description: Binding to a phosphatidylinositol, a glycophospholipid with its sn-glycerol 3-phosphate residue is esterified to the 1-hydroxyl group of 1D-myo-inositol.
Identifier: GO:0005545
Parent terms: is a phospholipid binding
Aspect: molecular function
Evidence codes: IBA biological aspect of ancestor; IEA electronic annotation; ISO sequence orthology

Genes annotated directly (2):
- osh2 (sterol transfer protein Osh2): enables, ISO
- yap18 (ENTH/VHS domain protein): enables, IEA; IBA
